regulation of extrinsic apoptotic signaling pathway in absence of ligand
Mus musculus, Gene Ontology annotations

Any process that modulates the frequency, rate or extent of extrinsic apoptotic signaling pathway in absence of ligand.

Identifier: GO:2001239
Synonyms: regulation of extrinsic apoptotic signalling pathway in absence of ligand
Parent terms: is a regulation of extrinsic apoptotic signaling pathway
Regulates: regulates extrinsic apoptotic signaling pathway in absence of ligand
Child terms with annotated genes: negative regulation of extrinsic apoptotic signaling pathway in absence of ligand (32); positive regulation of extrinsic apoptotic signaling pathway in absence of ligand (15)
Aspect: biological process
Evidence codes: IMP mutant phenotype

Genes annotated directly (1):
- Fgfr1 (fibroblast growth factor receptor 1): acts upstream of or within, IMP (regulates extrinsic apoptotic signaling pathway in absence of ligand) PMID:16207751; IMP (regulates extrinsic apoptotic signaling pathway in absence of ligand) PMID:18191119

Further genes annotated to more specific terms (45):
Agap2, Bax, Bcl2, Bcl2l10, Col2a1, Csf2, Ctnna1, Cx3cl1, Cx3cr1, Dapk3, Eya1, Fgf10, Fyn, Gas1, Gata1, Gdnf, Gfral, Hspa1a, Hspa1b, Htra2, Il1b, Il7, Inhba, Jak3, Klf4,
Map2k5, Mapk7, Mcl1, Nf1, Nrg1, Ppp1ca, Ppp2r1a, Ppp2r1b, Prdx2, Ret, Ripk1, Sgk3, Snai2, Srpx, Stradb, Tert, Tgfb2, Tnf, Unc5b, Wwox
